GO term: lactone catabolic process
Species: Homo sapiens
Database: Gene Ontology annotations
Description: The chemical reactions and pathways resulting in the breakdown of lactone.
Identifier: GO:1901335
Synonyms: lactone breakdown; lactone catabolism; lactone degradation
Parent terms: is a catabolic process; is a lactone metabolic process
Aspect: biological process
Evidence codes: IBA biological aspect of ancestor; IDA direct assay; IEA electronic annotation

Genes annotated directly (3):
- PON1 (paraoxonase 1): involved in, IDA PMID:15772423; IBA; IEA
- PON2 (paraoxonase 2): involved in, IDA PMID:15772423; IBA; IEA
- PON3 (paraoxonase 3): involved in, IDA PMID:15772423; IBA; IEA
